LncHrt
Homo sapiens, LncTarD

Targets, other relation (1):
- SIRT2 (sirtuin 2): Ischemic heart disease, transcriptional regulation, LKB1/AMPK signaling pathway(+); PMID 34379189
